Organism: Homo sapiens
Source: miEAA, GO Annotations indirect mature

microRNAs (332):
hsa-let-7b-5p, hsa-let-7c-5p, hsa-let-7d-5p, hsa-let-7e-5p, hsa-miR-1-3p, hsa-miR-101-3p, hsa-miR-10a-5p, hsa-miR-1193, hsa-miR-1199-5p, hsa-miR-1207-5p, hsa-miR-122-5p, hsa-miR-1224-3p, hsa-miR-1225-3p, hsa-miR-1226-3p, hsa-miR-1233-3p, hsa-miR-1233-5p, hsa-miR-124-3p, hsa-miR-1244, hsa-miR-1245b-3p, hsa-miR-125a-3p, hsa-miR-1260a, hsa-miR-1260b, hsa-miR-1268a, hsa-miR-1268b, hsa-miR-1273h-5p,
hsa-miR-1277-5p, hsa-miR-1278, hsa-miR-1285-3p, hsa-miR-1290, hsa-miR-1306-3p, hsa-miR-1323, hsa-miR-135b-5p, hsa-miR-139-5p, hsa-miR-141-3p, hsa-miR-141-5p, hsa-miR-142-3p, hsa-miR-143-5p, hsa-miR-148a-3p, hsa-miR-148b-3p, hsa-miR-149-3p, hsa-miR-152-3p, hsa-miR-155-5p, hsa-miR-16-5p, hsa-miR-17-5p, hsa-miR-183-5p, hsa-miR-185-5p, hsa-miR-186-5p, hsa-miR-18a-5p, hsa-miR-18b-5p, hsa-miR-1908-5p,
hsa-miR-1915-5p, hsa-miR-193a-5p, hsa-miR-193b-3p, hsa-miR-197-3p, hsa-miR-200a-3p, hsa-miR-200c-5p, hsa-miR-204-5p, hsa-miR-20a-5p, hsa-miR-2115-3p, hsa-miR-216b-3p, hsa-miR-219a-2-3p, hsa-miR-221-3p, hsa-miR-221-5p, hsa-miR-222-3p, hsa-miR-224-5p, hsa-miR-2355-5p, hsa-miR-2392, hsa-miR-23a-3p, hsa-miR-24-3p, hsa-miR-25-3p, hsa-miR-26b-5p, hsa-miR-296-3p, hsa-miR-298, hsa-miR-302b-5p, hsa-miR-302c-5p,
hsa-miR-302d-5p, hsa-miR-3074-3p, hsa-miR-30a-5p, hsa-miR-30b-3p, hsa-miR-30b-5p, hsa-miR-30c-5p, hsa-miR-30d-5p, hsa-miR-30e-5p, hsa-miR-3124-3p, hsa-miR-3125, hsa-miR-3127-3p, hsa-miR-3133, hsa-miR-3135b, hsa-miR-3136-3p, hsa-miR-3136-5p, hsa-miR-3161, hsa-miR-3165, hsa-miR-3167, hsa-miR-3176, hsa-miR-3185, hsa-miR-3187-3p, hsa-miR-3187-5p, hsa-miR-3190-3p, hsa-miR-3202, hsa-miR-320a-3p,
hsa-miR-324-3p, hsa-miR-326, hsa-miR-328-3p, hsa-miR-329-3p, hsa-miR-330-5p, hsa-miR-331-3p, hsa-miR-342-3p, hsa-miR-34a-5p, hsa-miR-34c-5p, hsa-miR-3605-5p, hsa-miR-361-5p, hsa-miR-3610, hsa-miR-3613-3p, hsa-miR-362-3p, hsa-miR-362-5p, hsa-miR-3652, hsa-miR-3658, hsa-miR-3663-5p, hsa-miR-3665, hsa-miR-3674, hsa-miR-3689a-3p, hsa-miR-3689b-3p, hsa-miR-3689c, hsa-miR-371a-5p, hsa-miR-374a-3p,
hsa-miR-375-3p, hsa-miR-378a-3p, hsa-miR-378g, hsa-miR-3916, hsa-miR-3922-3p, hsa-miR-3926, hsa-miR-3928-5p, hsa-miR-3938, hsa-miR-3943, hsa-miR-421, hsa-miR-423-5p, hsa-miR-425-5p, hsa-miR-4255, hsa-miR-4257, hsa-miR-4269, hsa-miR-4273, hsa-miR-4282, hsa-miR-4286, hsa-miR-4290, hsa-miR-4303, hsa-miR-431-5p, hsa-miR-4316, hsa-miR-4430, hsa-miR-4433a-5p, hsa-miR-4435,
hsa-miR-4437, hsa-miR-4439, hsa-miR-4453, hsa-miR-4486, hsa-miR-449b-3p, hsa-miR-4513, hsa-miR-4514, hsa-miR-4517, hsa-miR-4523, hsa-miR-4533, hsa-miR-4538, hsa-miR-4640-5p, hsa-miR-4663, hsa-miR-4677-3p, hsa-miR-4679, hsa-miR-4692, hsa-miR-4701-5p, hsa-miR-4703-3p, hsa-miR-4710, hsa-miR-4721, hsa-miR-4724-5p, hsa-miR-4726-5p, hsa-miR-4728-5p, hsa-miR-4732-5p, hsa-miR-4735-3p,
hsa-miR-4736, hsa-miR-4738-3p, hsa-miR-4742-5p, hsa-miR-4743-3p, hsa-miR-4755-3p, hsa-miR-4757-5p, hsa-miR-4763-3p, hsa-miR-4778-5p, hsa-miR-4779, hsa-miR-484, hsa-miR-493-3p, hsa-miR-495-3p, hsa-miR-497-3p, hsa-miR-499b-5p, hsa-miR-5008-5p, hsa-miR-500b-5p, hsa-miR-501-5p, hsa-miR-502-5p, hsa-miR-503-5p, hsa-miR-504-3p, hsa-miR-5088-5p, hsa-miR-514a-5p, hsa-miR-515-5p, hsa-miR-5186, hsa-miR-5189-5p,
hsa-miR-5197-3p, hsa-miR-5197-5p, hsa-miR-519d-5p, hsa-miR-519e-5p, hsa-miR-539-5p, hsa-miR-548a-5p, hsa-miR-548ab, hsa-miR-548ac, hsa-miR-548ad-5p, hsa-miR-548ae-5p, hsa-miR-548ag, hsa-miR-548ai, hsa-miR-548ak, hsa-miR-548am-5p, hsa-miR-548ap-5p, hsa-miR-548aq-5p, hsa-miR-548ar-5p, hsa-miR-548as-5p, hsa-miR-548at-3p, hsa-miR-548au-5p, hsa-miR-548av-5p, hsa-miR-548ay-3p, hsa-miR-548ay-5p, hsa-miR-548b-5p, hsa-miR-548ba,
hsa-miR-548bb-3p, hsa-miR-548bb-5p, hsa-miR-548c-5p, hsa-miR-548d-3p, hsa-miR-548d-5p, hsa-miR-548h-3p, hsa-miR-548h-5p, hsa-miR-548i, hsa-miR-548j-5p, hsa-miR-548k, hsa-miR-548l, hsa-miR-548m, hsa-miR-548n, hsa-miR-548o-5p, hsa-miR-548s, hsa-miR-548w, hsa-miR-548y, hsa-miR-548z, hsa-miR-550a-3p, hsa-miR-552-3p, hsa-miR-559, hsa-miR-5590-5p, hsa-miR-5680, hsa-miR-5688, hsa-miR-5693,
hsa-miR-5695, hsa-miR-5698, hsa-miR-570-5p, hsa-miR-580-3p, hsa-miR-580-5p, hsa-miR-582-5p, hsa-miR-588, hsa-miR-593-5p, hsa-miR-599, hsa-miR-600, hsa-miR-6089, hsa-miR-612, hsa-miR-6125, hsa-miR-6131, hsa-miR-615-3p, hsa-miR-615-5p, hsa-miR-628-5p, hsa-miR-6499-3p, hsa-miR-656-3p, hsa-miR-663a, hsa-miR-665, hsa-miR-668-3p, hsa-miR-670-3p, hsa-miR-6715b-5p, hsa-miR-6721-5p,
hsa-miR-6731-3p, hsa-miR-6734-3p, hsa-miR-6744-3p, hsa-miR-6751-3p, hsa-miR-6755-3p, hsa-miR-6756-3p, hsa-miR-6762-5p, hsa-miR-6768-5p, hsa-miR-6778-5p, hsa-miR-6779-5p, hsa-miR-6780a-5p, hsa-miR-6785-5p, hsa-miR-6787-5p, hsa-miR-6798-3p, hsa-miR-6799-5p, hsa-miR-6804-5p, hsa-miR-6806-3p, hsa-miR-6826-3p, hsa-miR-6832-5p, hsa-miR-6841-3p, hsa-miR-6843-3p, hsa-miR-6845-5p, hsa-miR-6847-5p, hsa-miR-6848-3p, hsa-miR-6854-5p,
hsa-miR-6855-3p, hsa-miR-6857-3p, hsa-miR-6859-5p, hsa-miR-6860, hsa-miR-6878-3p, hsa-miR-6883-5p, hsa-miR-6887-3p, hsa-miR-6888-3p, hsa-miR-6890-5p, hsa-miR-6894-5p, hsa-miR-7-1-3p, hsa-miR-7-2-3p, hsa-miR-7106-5p, hsa-miR-7150, hsa-miR-7155-3p, hsa-miR-7160-5p, hsa-miR-760, hsa-miR-764, hsa-miR-7704, hsa-miR-7855-5p, hsa-miR-7856-5p, hsa-miR-8054, hsa-miR-8056, hsa-miR-8073, hsa-miR-8077,
hsa-miR-8485, hsa-miR-876-5p, hsa-miR-888-3p, hsa-miR-889-3p, hsa-miR-93-3p, hsa-miR-942-5p, hsa-miR-99a-5p

microRNA set: protein insertion into mitochondrial outer membrane (GO:0045040)
